Organism: Homo sapiens
Source: Harmonizome dataset GeneRIF Biological Term Annotations
Set type: biological term
Association: gene-biological term associations from literature-supported statements describing functions of genes
Measurement: association by literature curation

Genes (55):
- NR1H4 (nuclear receptor subfamily 1 group H member 4)
- NR0B2 (nuclear receptor subfamily 0 group B member 2)
- APOF (apolipoprotein F)
- NDRG2 (NDRG family member 2)
- MED1 (mediator complex subunit 1)
- SLCO1B3 (solute carrier organic anion transporter family member 1B3)
- PDK4 (pyruvate dehydrogenase kinase 4)
- SLC51A (solute carrier family 51 member A)
- KMT2C (lysine methyltransferase 2C)
- CYP19A1 (cytochrome P450 family 19 subfamily A member 1)
- ATP8B1 (ATPase phospholipid transporting 8B1)
- EGFR (epidermal growth factor receptor)
- PPARA (peroxisome proliferator activated receptor alpha)
- SRC (SRC proto-oncogene, non-receptor tyrosine kinase)
- PRKCA (protein kinase C alpha)
- NR1I3 (nuclear receptor subfamily 1 group I member 3)
- UGT1A3 (UDP glucuronosyltransferase family 1 member A3)
- KAT2A (lysine acetyltransferase 2A)
- NR0B1 (nuclear receptor subfamily 0 group B member 1)
- SLC10A2 (solute carrier family 10 member 2)
- PON1 (paraoxonase 1)
- SOCS3 (suppressor of cytokine signaling 3)
- MMP9 (matrix metallopeptidase 9)
- SLC51B (SLC51 subunit beta)
- NCOA6 (nuclear receptor coactivator 6)
- C3 (complement C3)
- SLC2A4 (solute carrier family 2 member 4)
- GPBAR1 (G protein-coupled bile acid receptor 1)
- UGT2B4 (UDP glucuronosyltransferase family 2 member B4)
- PPARGC1A (PPARG coactivator 1 alpha)
- HSD3B2 (hydroxy-delta-5-steroid dehydrogenase, 3 beta- and steroid delta-isomerase 2)
- ABCB11 (ATP binding cassette subfamily B member 11)
- CETP (cholesteryl ester transfer protein)
- RARRES2 (retinoic acid receptor responder 2)
- ABCA1 (ATP binding cassette subfamily A member 1)
- PRKCZ (protein kinase C zeta)
- HNF1A (HNF1 homeobox A)
- PPARG (peroxisome proliferator activated receptor gamma)
- MCL1 (MCL1 apoptosis regulator, BCL2 family member)
- MIR144 (microRNA 144)
- FABP6 (fatty acid binding protein 6)
- HNF4A (hepatocyte nuclear factor 4 alpha)
- PTK2 (protein tyrosine kinase 2)
- MIR421 (microRNA 421)
- MTTP (microsomal triglyceride transfer protein)
- SQSTM1 (sequestosome 1)
- CYP3A4 (cytochrome P450 family 3 subfamily A member 4)
- ABCB4 (ATP binding cassette subfamily B member 4)
- ABCC4 (ATP binding cassette subfamily C member 4 (PEL blood group))
- ESR1 (estrogen receptor 1)
- NR5A1 (nuclear receptor subfamily 5 group A member 1)
- PLD2 (phospholipase D2)
- KMT2D (lysine methyltransferase 2D)
- HDC (histidine decarboxylase)
- STAT1 (signal transducer and activator of transcription 1)

Gene list: fxr
